Organism: Candida albicans SC5314
Source: Candida Genome Database phenotype annotations

Genes whose perturbation gives this phenotype (1):
- SOD1 (superoxide dismutase): null, homozygous diploid, classical genetics, leaky auxotrophy: slow growth in the absence of lysine PMID:12427960

Phenotype: viable (L-lysine)
Parent terms: is a viable
